Organism: Homo sapiens
Source: Enrichr library DisGeNET
Set type: genes associated with a disease
Resource: https://www.disgenet.org

Genes (111):
- A1CF (APOBEC1 complementation factor)
- ABCG2 (ATP binding cassette subfamily G member 2 (JR blood group))
- ACVR2A (activin A receptor type 2A)
- ADPGK-AS1 (ADPGK antisense RNA 1)
- ALDH2 (aldehyde dehydrogenase 2 family member)
- ATXN2 (ataxin 2)
- BABAM2 (BRISC and BRCA1 A complex member 2)
- BAIAP2 (BAR/IMD domain containing adaptor protein 2)
- BAZ1B (bromodomain adjacent to zinc finger domain 1B)
- BCAS3 (BCAS3 microtubule associated cell migration factor)
- BCL7B (BAF chromatin remodeling complex subunit BCL7B)
- CARMIL1 (capping protein regulator and myosin 1 linker 1)
- CD160 (CD160 molecule)
- CLNK (cytokine dependent hematopoietic cell linker)
- CNTN4 (contactin 4)
- EIF2B4 (eukaryotic translation initiation factor 2B subunit delta)
- EXOC3L2 (exocyst complex component 3 like 2)
- FLRT1 (fibronectin leucine rich transmembrane protein 1)
- FNDC4 (fibronectin type III domain containing 4)
- FRK (fyn related Src family tyrosine kinase)
- GCKR (glucokinase regulator)
- GPLD1 (glycosylphosphatidylinositol specific phospholipase D1)
- GPN1 (GPN-loop GTPase 1)
- GTF3C2 (general transcription factor IIIC subunit 2)
- H1-2 (H1.2 linker histone, cluster member)
- H1-6 (H1.6 linker histone, cluster member)
- H2AC1 (H2A clustered histone 1)
- H2AC4 (H2A clustered histone 4)
- H2BC1 (H2B clustered histone 1)
- H2BC4 (H2B clustered histone 4)
- H4C2 (H4 clustered histone 2)
- H4C3 (H4 clustered histone 3)
- HFE (homeostatic iron regulator)
- HLF (HLF transcription factor, PAR bZIP family member)
- HNF1A (HNF1 homeobox A)
- HNF4G (hepatocyte nuclear factor 4 gamma)
- IFT172 (intraflagellar transport 172)
- IGF1R (insulin like growth factor 1 receptor)
- INHBE (inhibin subunit beta E)
- INSR (insulin receptor)
- INSRR (insulin receptor related receptor)
- KAT5 (lysine acetyltransferase 5)
- KRTCAP3 (keratinocyte associated protein 3)
- KSR2 (kinase suppressor of ras 2)
- LINC01010 (long independently transcribed non-coding RNA 1010)
- LINC01460 (long independently transcribed non-coding RNA 1460)
- LINC02537 (long independently transcribed non-coding RNA 2537)
- LRP2 (LDL receptor related protein 2)
- MACROD1 (mono-ADP ribosylhydrolase 1)
- MAP4K2 (mitogen-activated protein kinase kinase kinase kinase 2)
- MAPK6 (mitogen-activated protein kinase 6)
- MBD5 (methyl-CpG binding domain protein 5)
- MEPE (matrix extracellular phosphoglycoprotein)
- MLXIP (MLX interacting protein)
- MLXIPL (MLX interacting protein like)
- MPV17 (mitochondrial inner membrane protein MPV17)
- MUC1 (mucin 1, cell surface associated)
- MUC22 (mucin 22)
- NALCN (sodium leak channel, non-selective)
- NEBL (nebulette)
- NRBP1 (nuclear receptor binding protein 1)
- NRG4 (neuregulin 4)
- NRXN2 (neurexin 2)
- NTRK1 (neurotrophic receptor tyrosine kinase 1)
- NUDT17 (nudix hydrolase 17)
- NXPH4 (neurexophilin 4)
- ORC4 (origin recognition complex subunit 4)
- OVOL1 (ovo like transcriptional repressor 1)
- PDZK1 (PDZ domain containing 1)
- PKD2 (polycystin 2, transient receptor potential cation channel)
- POLR3C (RNA polymerase III subunit C)
- PPM1G (protein phosphatase, Mg2+/Mn2+ dependent 1G)
- PRKAG2 (protein kinase AMP-activated non-catalytic subunit gamma 2)
- PYGM (glycogen phosphorylase, muscle associated)
- QRICH2 (glutamine rich 2)
- R3HDM2 (R3H domain containing 2)
- RBFOX3 (RNA binding fox-1 homolog 3)
- RNASEH2C (ribonuclease H2 subunit C)
- RNF115 (ring finger protein 115)
- RREB1 (ras responsive element binding protein 1)
- RSPO3 (R-spondin 3)
- SCGN (secretagogin, EF-hand calcium binding protein)
- SELENOO (selenoprotein O)
- SESTD1 (SEC14 and spectrin domain containing 1)
- SFMBT1 (Scm like with four mbt domains 1)
- SH2B3 (SH2B adaptor protein 3)
- SLC14A2 (solute carrier family 14 member 2)
- SLC16A9 (solute carrier family 16 member 9)
- SLC17A1 (solute carrier family 17 member 1)
- SLC17A2 (solute carrier family 17 member 2)
- SLC17A3 (solute carrier family 17 member 3)
- SLC17A4 (solute carrier family 17 member 4)
- SLC22A11 (solute carrier family 22 member 11)
- SLC22A12 (solute carrier family 22 member 12)
- SLC2A9 (solute carrier family 2 member 9)
- SLC4A1AP (solute carrier family 4 member 1 adaptor protein)
- SLC5A6 (solute carrier family 5 member 6)
- SNX17 (sorting nexin 17)
- SPATA31H1 (SPATA31 subfamily H member 1)
- SPP1 (secreted phosphoprotein 1)
- TBL2 (transducin beta like 2)
- TRIM38 (tripartite motif containing 38)
- TRIM46 (tripartite motif containing 46)
- TRIM54 (tripartite motif containing 54)
- UBE2Q2 (ubiquitin conjugating enzyme E2 Q2)
- WDR1 (WD repeat domain 1)
- ZMYM6 (zinc finger MYM-type containing 6)
- ZNF160 (zinc finger protein 160)
- ZNF512 (zinc finger protein 512)
- ZNF518B (zinc finger protein 518B)
- ZSCAN31 (zinc finger and SCAN domain containing 31)

Set: Uric acid measurement (procedure)
